microcephaly 3, primary, autosomal recessive
Homo sapiens, GenCC gene-disease validity submissions

Identifier: MONDO:0011488

Genes (1):
- CDK5RAP2 (CDK5 regulatory subunit associated protein 2): moderate (autosomal recessive, Ambry Genetics); strong (autosomal recessive, Labcorp Genetics (formerly Invitae)) PMID:15793586 PMID:20460369; strong (autosomal recessive, G2P) PMID:32015000
